Organism: Saccharomyces cerevisiae S288C
Source: Saccharomyces Genome Database phenotype annotations

Genes whose perturbation gives this phenotype (87):
- DST1 (transcription elongation factor DST1): null, classical genetics, increased growth inhibition relative to wt cells, but more sensitive than the rad2-Δ; growth is dras PMID:12110180; null, classical genetics PMID:12016207; null, classical genetics PMID:12702877; 4 more
- CTK1 (cyclin-dependent serine/threonine protein kinase CTK1): null, classical genetics PMID:12016207; null, classical genetics PMID:33226341
- RPB5 (DNA-directed RNA polymerase core subunit RPB5): conditional, classical genetics PMID:17179178
- CTK3 (Ctk3p): null, classical genetics PMID:12016207
- SPT3 (transcriptional regulator SPT3): null, classical genetics, hypersensitive PMID:12016207
- SPT8 (SAGA complex subunit SPT8): null, classical genetics, hypersensitive PMID:12016207
- EAF3 (Eaf3p): null, classical genetics PMID:25104842
- RPB4 (DNA-directed RNA polymerase II subunit RPB4): null, classical genetics PMID:12016207
- VPS15 (ubiquitin-binding serine/threonine protein kinase VPS15): null, classical genetics PMID:23335340
- SNF7 (ESCRT-III subunit protein SNF7): null, classical genetics PMID:23335340
- HHF2 (histone H4): reduction of function, classical genetics, YPD, MATa his4-912∂ lys2-128∂ ura3-52 leu2∆1 his3∆200 trp1∆63 hht1- hhf1∆::LEU2 hht2-hhf2∆::HIS3 [pHHT1-H PMID:32245891
- POP4 (RNase P/RNase MRP complex subunit): null, heterozygous diploid, systematic mutation set PMID:24360837
- SWR1 (chromatin-remodeling protein SWR1): null, classical genetics PMID:21357739
- SNF2 (SWI/SNF catalytic subunit SNF2): null, classical genetics, hypersensitive PMID:12016207
- HRR25 (serine/threonine protein kinase HRR25): conditional, classical genetics, permissive temperature (30°C) PMID:12756531
- VPS34 (phosphatidylinositol 3-kinase VPS34): null, classical genetics PMID:23335340
- HTZ1 (histone H2AZ): null, classical genetics, hypersensitive PMID:12016207; null, classical genetics PMID:21357739
- GPN2 (GTPase GPN2): conditional, classical genetics PMID:23267056
- SAS3 (histone acetyltransferase): null, classical genetics PMID:25104842; reduction of function, classical genetics, strong sensitivity to 6-AU PMID:38914563
- RPB2 (DNA-directed RNA polymerase II core subunit RPB2): conditional, classical genetics, permissive temperature (30°C) PMID:8636112
- MOT3 (Mot3p): null, classical genetics, hypersensitive PMID:12016207
- RTF1 (RNA polymerase-associated protein): null, classical genetics PMID:12016207; null, classical genetics PMID:17576814; null, classical genetics PMID:33226341
- HPR1 (Hpr1p): null, classical genetics PMID:12016207; null, classical genetics PMID:33226341
- NPL3 (mRNA-binding protein NPL3): null, classical genetics PMID:17636014
- GPM3 (phosphoglycerate mutase family protein GPM3): null, heterozygous diploid, systematic mutation set PMID:24360837
- FYV10 (glucose-induced degradation complex subunit FYV10): null, systematic mutation set PMID:14968429
- LSM1 (Lsm1p): null, classical genetics PMID:23706738
- SIC1 (cyclin-dependent protein serine/threonine kinase inhibiting protein SIC1): reduction of function, systematic mutation set PMID:34663920
- POP1 (ribonuclease P/MRP protein subunit POP1): null, heterozygous diploid, systematic mutation set PMID:24360837
- GCN5 (histone acetyltransferase GCN5): null, classical genetics PMID:19822662
- FKH2 (forkhead family transcription factor FKH2): null, classical genetics PMID:12702877
- ELP3 (Elongator subunit ELP3): null, classical genetics PMID:16997324
- NUT1 (Nut1p): null, classical genetics PMID:19057509
- SPT4 (transcription elongation factor SPT4): null, classical genetics PMID:12702877; null, classical genetics PMID:16997324; null, classical genetics PMID:21357739; 2 more
- KTI11 (Kti11p): null, classical genetics PMID:11994165
- HHT2 (histone H3): conditional, classical genetics, permissive temperature (30°C), strain carries deletions of the HHT1 and HHT2 genes encoding identical proteins; mutant histone H3 i PMID:21685365
- RAD2 (ssDNA endodeoxyribonuclease RAD2): null, classical genetics, growth is severely impaired in the null mutant; growth is further impacted in the rad2 rad26 double  PMID:12110180; reduction of function, classical genetics, growth is severely impaired similar to what is observed in the null mutant PMID:12110180
- SNG1 (Sng1p): null, classical genetics PMID:20424846
- OCH1 (initiation-specific alpha-1,6-mannosyltransferase): null, classical genetics, hypersensitive PMID:12016207
- DAL81 (Dal81p): null, classical genetics, hypersensitive PMID:12016207
- NTO1 (Nto1p): null, classical genetics PMID:25104842
- PAF1 (Paf1p): null, classical genetics, hypersensitive PMID:12016207
- SPT6 (chromatin-remodeling histone chaperone SPT6): reduction of function, classical genetics PMID:9450930; reduction of function, classical genetics PMID:33226341
- THP3 (Thp3p): null, classical genetics PMID:21149575
- HHT1 (histone H3): conditional, classical genetics, permissive temperature (30°C), strain carries deletions of the HHT1 and HHT2 genes encoding identical proteins; mutant histone H3 i PMID:21685365
- RSC2 (Rsc2p): null, classical genetics PMID:19822662
- SET2 (histone methyltransferase SET2): null, classical genetics, slight sensitivity to 6-AU PMID:12773564; null, classical genetics PMID:25104842
- SLA1 (cytoskeletal protein-binding protein SLA1): reduction of function, systematic mutation set PMID:34663920
- CEG1 (mRNA guanylyltransferase): conditional, classical genetics, permissive temperature (30°C) PMID:15226422
- RPO21 (DNA-directed RNA polymerase II core subunit RPO21): reduction of function, classical genetics PMID:1508210
- YNG1 (Yng1p): null, classical genetics PMID:25104842; reduction of function, classical genetics, strong sensitivity to 6-AU PMID:38914563
- PEP12 (SNAP receptor PEP12): null, classical genetics PMID:23335340
- DEF1 (DNA damage-responsive RNA polymerase-degradation factor DEF1): null, classical genetics, sensitivity to 6-AU rescued by overexpression of SMY2 PMID:36288698
- CBC2 (nuclear cap-binding protein subunit CBC2): null, classical genetics PMID:17636014
- SNF6 (Snf6p): null, classical genetics, hypersensitive PMID:12016207
- DCP1 (Dcp1p): null, classical genetics PMID:23706738
- PDP3 (Pdp3p): null, classical genetics PMID:25104842
- SPT7 (SAGA histone acetyltransferase complex subunit SPT7): null, classical genetics, hypersensitive PMID:12016207
- CDC73 (Cdc73p): null, classical genetics PMID:22318720; null, classical genetics PMID:33226341
- VPS45 (Vps45p): null, classical genetics PMID:23335340
- STO1 (Sto1p): null, classical genetics PMID:17636014
- GPN3 (putative signal sequence-binding GTPase GPN3): conditional, classical genetics PMID:23267056
- RPB9 (DNA-directed RNA polymerase II core subunit RPB9): null, classical genetics, elevated temperature (37°C) PMID:18408053
- UBP3 (mRNA-binding ubiquitin-specific protease UBP3): reduction of function, classical genetics PMID:16997324
- ESA1 (NuA4 histone acetyltransferase complex catalytic subunit ESA1): conditional, classical genetics, elevated temperature (36°C) PMID:19822662
- LHP1 (tRNA maturation protein LHP1): reduction of function, systematic mutation set PMID:34663920
- RIT1 (tRNA A64-2'-O-ribosylphosphate transferase): null, heterozygous diploid, systematic mutation set PMID:24360837
- XRN1 (chromatin-binding exonuclease XRN1): null, classical genetics PMID:23706738
- CCR4 (CCR4-NOT core exoribonuclease subunit CCR4): null, classical genetics PMID:12395202
- ERG24 (delta(14)-sterol reductase): null, classical genetics, hypersensitive PMID:12016207
- RCO1 (Rco1p): null, classical genetics PMID:25104842
- SDC1 (Sdc1p): null, classical genetics PMID:15949446
- ECM22 (Ecm22p): reduction of function, systematic mutation set PMID:34663920
- SPT20 (Spt20p): null, classical genetics, hypersensitive PMID:12016207
- SPT5 (transcription elongation factor SPT5): unspecified, classical genetics PMID:9450930; reduction of function, classical genetics PMID:19365074; reduction of function, classical genetics PMID:33226341
- RSC1 (RSC subunit protein RSC1): null, classical genetics PMID:19822662
- RAD26 (DNA-dependent ATPase RAD26): null, classical genetics, growth is somewhat affected in the null mutant PMID:12110180
- SGV1 (cyclin-dependent serine/threonine protein kinase SGV1): conditional, classical genetics, permissive temperature (30°C), mild sensitivity to 6AU PMID:12972617; conditional, classical genetics, permissive temperature (30°C) PMID:12972617; reduction of function, classical genetics, mild sensitivity to 6AU PMID:12972617; 1 more
- NHP10 (Nhp10p): reduction of function, systematic mutation set PMID:34663920
- ERG6 (sterol 24-C-methyltransferase): null, classical genetics, hypersensitive PMID:12016207
- MCK1 (serine/threonine/tyrosine protein kinase MCK1): reduction of function, systematic mutation set PMID:34663920
- ERG3 (C-5 sterol desaturase): null, classical genetics, hypersensitive PMID:12016207
- RPA49 (DNA-directed RNA polymerase I subunit RPA49): null, classical genetics, hypersensitive PMID:12016207
- SDT1 (nucleotidase): null, classical genetics PMID:10858443
- SWI4 (SBF complex DNA-binding subunit SWI4): reduction of function, systematic mutation set PMID:34663920
- PEP7 (phosphatidylinositol-3-phosphate binding protein): null, classical genetics PMID:23335340
- BUR2 (Bur2p): null, classical genetics PMID:33226341

Phenotype: resistance to chemicals: decreased (6-azauracil)
Parent terms: is a resistance to chemicals: decreased
